Organism: Homo sapiens
Source: Probes & Drugs

Targets (7):
- MAPT (microtubule associated protein tau): biochemical pActivity 5.25
- CYP2C9 (cytochrome P450 family 2 subfamily C member 9): biochemical pActivity 5.05
- PTPN11 (protein tyrosine phosphatase non-receptor type 11): biochemical pActivity 5.05
- CYP1A2 (cytochrome P450 family 1 subfamily A member 2): biochemical pActivity 5.9
- CYP3A4 (cytochrome P450 family 3 subfamily A member 4): biochemical pActivity 5.95
- CYP2C19 (cytochrome P450 family 2 subfamily C member 19): biochemical pActivity 5.35
- RORC (RAR related orphan receptor C): biochemical pActivity 4.7

Compound: PD232388
